Gene list: polycystic liver disease
Species: Homo sapiens
Database: Harmonizome dataset DISEASES Text-mining Gene-Disease Association Evidence Scores
Set type: disease
Association: gene-disease associations from automated text-mining of biomedical literature
Measurement: association by text-mining

Genes (46):
- PRKCSH (PRKCSH beta subunit of glucosidase II)
- SEC63 (SEC63 protein translocation regulator)
- PKD2 (polycystin 2, transient receptor potential cation channel)
- PKD1 (polycystin 1, transient receptor potential channel interacting)
- PKHD1 (PKHD1 ciliary IPT domain containing fibrocystin/polyductin)
- PKD1P6 (polycystin 1, transient receptor potential channel interacting pseudogene 6)
- DNAJC12 (DnaJ heat shock protein family (Hsp40) member C12)
- SST (somatostatin)
- SEC61A1 (SEC61 translocon subunit alpha 1)
- SEC62 (SEC62 preprotein translocation factor)
- HYOU1 (hypoxia up-regulated 1)
- GANAB (glucosidase II alpha subunit)
- SIL1 (SIL1 nucleotide exchange factor)
- FOXA3 (forkhead box A3)
- TRPM5 (transient receptor potential cation channel subfamily M member 5)
- NXN (nucleoredoxin)
- TRPV3 (transient receptor potential cation channel subfamily V member 3)
- PKD2L1 (polycystin 2 like 1, transient receptor potential cation channel)
- TRPC4 (transient receptor potential cation channel subfamily C member 4)
- IGKV3-20 (immunoglobulin kappa variable 3-20)
- MTOR (mechanistic target of rapamycin kinase)
- CDC25A (cell division cycle 25A)
- TRPM6 (transient receptor potential cation channel subfamily M member 6)
- ADCY6 (adenylate cyclase 6)
- TRPV5 (transient receptor potential cation channel subfamily V member 5)
- ITPR3 (inositol 1,4,5-trisphosphate receptor type 3)
- GPBAR1 (G protein-coupled bile acid receptor 1)
- HHEX (hematopoietically expressed homeobox)
- ORAI1 (ORAI calcium release-activated calcium modulator 1)
- ITPR1 (inositol 1,4,5-trisphosphate receptor type 1)
- TRPM7 (transient receptor potential cation channel subfamily M member 7)
- TRPA1 (transient receptor potential cation channel subfamily A member 1)
- TRPM8 (transient receptor potential cation channel subfamily M member 8)
- TRPV6 (transient receptor potential cation channel subfamily V member 6)
- STIM1 (stromal interaction molecule 1)
- TRPV4 (transient receptor potential cation channel subfamily V member 4)
- DNAJB1 (DnaJ heat shock protein family (Hsp40) member B1)
- EIF2AK3 (eukaryotic translation initiation factor 2 alpha kinase 3)
- MAPK3 (mitogen-activated protein kinase 3)
- CANX (calnexin)
- HDAC6 (histone deacetylase 6)
- HAVCR1 (hepatitis A virus cellular receptor 1)
- HNF1B (HNF1 homeobox B)
- AVPR2 (arginine vasopressin receptor 2)
- HIF1A (hypoxia inducible factor 1 subunit alpha)
- AQP2 (aquaporin 2)
